Organism: Homo sapiens
Source: Harmonizome dataset GeneRIF Biological Term Annotations
Set type: biological term
Association: gene-biological term associations from literature-supported statements describing functions of genes
Measurement: association by literature curation

Genes (57):
- POMC (proopiomelanocortin)
- CRP (C-reactive protein)
- TYROBP (transmembrane immune signaling adaptor TYROBP)
- ANKK1 (ankyrin repeat and kinase domain containing 1)
- VDR (vitamin D receptor)
- CHRNA2 (cholinergic receptor nicotinic alpha 2 subunit)
- SLC6A4 (solute carrier family 6 member 4)
- GABRA4 (gamma-aminobutyric acid type A receptor subunit alpha4)
- ITLN1 (intelectin 1)
- ACADVL (acyl-CoA dehydrogenase very long chain)
- S100B (S100 calcium binding protein B)
- MAOA (monoamine oxidase A)
- HCRT (hypocretin neuropeptide precursor)
- MT-TI (mitochondrially encoded tRNA isoleucine)
- BDNF (brain derived neurotrophic factor)
- DLG4 (discs large MAGUK scaffold protein 4)
- LIN28B (lin-28 RNA binding posttranscriptional regulator B)
- GRIN3A (glutamate ionotropic receptor NMDA type subunit 3A)
- GRIN1 (glutamate ionotropic receptor NMDA type subunit 1)
- IL6 (interleukin 6)
- TP53 (tumor protein p53)
- CRHR1 (corticotropin releasing hormone receptor 1)
- GCDH (glutaryl-CoA dehydrogenase)
- MBL2 (mannose binding lectin 2)
- NR3C1 (nuclear receptor subfamily 3 group C member 1)
- ESR1 (estrogen receptor 1)
- ANGPTL3 (angiopoietin like 3)
- IGF1 (insulin like growth factor 1)
- DEL22Q11.2 (Chromosome 22q11.2 deletion syndrome, distal)
- NPY (neuropeptide Y)
- TTC12 (tetratricopeptide repeat domain 12)
- NRG1 (neuregulin 1)
- CHRNA5 (cholinergic receptor nicotinic alpha 5 subunit)
- DBH (dopamine beta-hydroxylase)
- DRD4 (dopamine receptor D4)
- RANBP2 (RAN binding protein 2)
- ALDH2 (aldehyde dehydrogenase 2 family member)
- ADH1B (alcohol dehydrogenase 1B (class I), beta polypeptide)
- IGFBP3 (insulin like growth factor binding protein 3)
- NR1H3 (nuclear receptor subfamily 1 group H member 3)
- MC4R (melanocortin 4 receptor)
- GH1 (growth hormone 1)
- NOS3 (nitric oxide synthase 3)
- CHRNB3 (cholinergic receptor nicotinic beta 3 subunit)
- PICALM (phosphatidylinositol binding clathrin assembly protein)
- AMH (anti-Mullerian hormone)
- SRCAP (Snf2 related CREBBP activator protein)
- CYP17A1 (cytochrome P450 family 17 subfamily A member 1)
- TLR4 (toll like receptor 4)
- NR3C1P1 (nuclear receptor subfamily 3 group C member 1 pseudogene 1)
- GAD2 (glutamate decarboxylase 2)
- CHRNA6 (cholinergic receptor nicotinic alpha 6 subunit)
- OPRM1 (opioid receptor mu 1)
- ALK (ALK receptor tyrosine kinase)
- COMT (catechol-O-methyltransferase)
- DRD2 (dopamine receptor D2)
- ESR2 (estrogen receptor 2)

Gene set: adolescence
